Organism: Danio rerio
Source: Alliance of Genome Resources disease annotations
Evidence codes: IEA electronic annotation

Associated genes (8):
- coq2 (coenzyme Q2, polyprenyltransferase): implicated via orthology, IEA based on COQ2 (Sce)
- coq4 (coenzyme Q4 homolog (S. cerevisiae)): implicated via orthology, IEA based on COQ4 (Sce)
- coq5 (coenzyme Q5, methyltransferase): implicated via orthology, IEA based on COQ5 (Sce)
- coq8aa (coenzyme Q8A, genome duplicate a): implicated via orthology, IEA based on COQ8 (Sce), Coq8 (Dme)
- coq8ab (coenzyme Q8A, genome duplicate b): implicated via orthology, IEA based on COQ8 (Sce), Coq8 (Dme)
- coq8b (coenzyme Q8B): implicated via orthology, IEA based on COQ8 (Sce), Coq8 (Dme)
- coq9 (coenzyme Q9 homolog (S. cerevisiae)): implicated via orthology, IEA based on COQ9 (Sce), Coq9 (Mmu)
- pdss2 (prenyl (decaprenyl) diphosphate synthase, subunit 2): implicated via orthology, IEA based on Pdss2 (Mmu)

Further genes annotated to more specific terms (3):
coq7, pdss1, coq6

Disease: coenzyme Q10 deficiency disease
A mitochondrial metabolism disease that is characterized by a deficiency of CoQ10 resulting from reduced biosynthesis.
Identifier: DOID:0050730
Synonyms: coenzyme Q deficiency; CoQ Deficiency; primary coenzyme Q10 deficiency; primary CoQ10 deficiency; ubiquinone deficiency
Parent terms: is a mitochondrial metabolism disease; is a Ataxia; is a Muscle Weakness
Child terms with annotated genes: primary coenzyme Q10 deficiency 1 (1); primary coenzyme Q10 deficiency 2 (1); primary coenzyme Q10 deficiency 3 (1); primary coenzyme Q10 deficiency 4 (3); primary coenzyme Q10 deficiency 5 (1); primary coenzyme Q10 deficiency 6 (1); primary coenzyme Q10 deficiency 7 (1); primary coenzyme Q10 deficiency 8 (1); primary coenzyme Q10 deficiency 9 (1)
